Hyperalgesia
Homo sapiens, Harmonizome dataset CTD Gene-Disease Associations

increased sensitivity to painful stimuli; can be due to inflammatory response or due to damage to soft tissue containing nociceptors or injury to a peripheral nerve; it can be primary (at the site of the injury) or secondary (in the surrounding undamaged area) (Mammalian Phenotype Ontology, MP_0005407)

Link: http://ctdbase.org/detail.go?type=disease&acc=MESH:D006930
Set type: disease
Association: gene-disease associations by manual literature curation
Measurement: association by literature curation

Genes (1963):
ITGA2, CNR1, CNR2, PTHLH, CCKBR, IGF1, NTF3, PROK2, P2RX3, P2RX2, IL1A, IL1B, IL10, MAPK3, MAPK1, DRD3, SCN11A, HOXD1, TAC1, CAMK2A, CACNA2D1, TNF, SYN2, EDN1, INSR,
NGF, HTR2A, MMP3, NOS1, NOS2, SPARC, PTGS2, PTGS1, AVP, MPZ, GRIN2B, PNOC, PTGER1, INS, TRPV4, TRPV1, CXCL8, CARTPT, RAF1, GDNF, CACNA1H, CCL2, PDYN, GAL, ADM,
KNG1, ALOX12, PROKR1, VIP, AGT, SCN10A, CALCA, PRKCE, PRKCG, IL6, MC1R, SLC12A5, TACR1, IL1RN, ALOX5, TRPA1, CSK, MAPK7, BDKRB1, BDKRB2, OPRM1, TNFRSF11B, FOS, CASP3, CREB1,
AKT1, VEGFA, SOD2, BCL2, JUN, BAX, GSK3B, RELA, CAT, ICAM1, NFKB1, TH, EGR1, IFNG, PARP1, MMP9, TP53, POMC, NFKBIA, TGFB1, MAPK14, CASP9, BDNF, CCND1, HMOX1,
EGFR, MAPK8, PENK, GFAP, STAT3, MPO, LEP, MYC, NPPA, BCL2L1, MMP2, CRH, IL2, SOD1, FASLG, CASP8, NR3C1, FAS, MMP13, REN, HSPA5, CYP3A4, CTNNB1, CXCL1, SERPINE1,
TIMP1, CDKN1A, DDIT3, CDKN1B, PPARG, CYP2E1, CCL5, JUNB, CYCS, IL4, IL12B, RPS6KB1, HIF1A, OPRK1, CEBPB, PRKCD, NOS3, TNFRSF1A, CASP7, ABCB1, NPY, XIAP, APP, PPARGC1A, PRKCA,
FN1, SPP1, TIMP2, PLA2G4A, TNFSF10, GSTP1, BAD, CCL3, MAP2K1, PRL, SLC2A1, MCL1, CYP1A2, LHB, RB1, TLR4, SRC, EIF4EBP1, SOCS3, CEBPA, HSPB1, CXCL10, GPX1, DUSP1, EGF,
NCF1, GCLC, FOSB, DRD2, CYP2D6, CFTR, CDK2, ATF3, CASP1, STAR, EDNRB, MAPK9, CYP1B1, BAK1, COL1A1, LPL, NR4A1, SLC6A3, IL12A, ALB, PPARA, STAT1, OPRD1, CYP1A1, VCAM1,
ABCC2, MMP1, ABCC1, CFLAR, AIFM1, IRS1, PLAT, BIRC5, CASP6, CCNB1, SP1, XDH, CLU, VIM, GADD45A, FGF2, NFE2L2, CXCL2, UCP2, CCN2, ADRB2, KCNH2, CASP2, F3, G6PD,
BNIP3, TNFSF11, CCND3, GAST, HTR1A, HSPA1A, CAV1, PTK2, HRAS, TFRC, SREBF1, NPPB, CRYAB, SGK1, CD36, ALDH1A1, SIRT1, MTOR, TNFRSF10B, HGF, ADORA2A, APAF1, EGR2, CYBB, CSF2,
BID, SQSTM1, PPARD, PLA2G2A, BIRC3, SLC22A2, GJA1, HSD11B1, ATP2A2, GRIN1, FSHB, SLC2A4, GSR, PCNA, PMAIP1, FOXO1, EPO, FOXO3, RHOA, SQLE, ERN1, NCF2, ODC1, AREG, NQO1,
IL18, COMT, CYP19A1, GRIA1, CCNA2, COL1A2, APOE, ABCG2, ARC, CYP2C9, FASN, GNAI2, AHR, ANXA1, CDK1, GABRA1, F2, ABCC4, CASP12, CPT1A, PPP1R1B, PPP1R15A, NR1I2, PDE4B, TYMP,
CREM, GAD1, DRD1, BBC3, FABP4, IGFBP3, GAPDH, RAC1, ABCA1, SLC22A3, S100A9, SNCA, MSMO1, PLD1, JUND, CDH1, RPS6, MYH7, ITGAM, MAPT, HMGCS1, INHBA, DFFA, CAPN2, GCH1,
OXT, MKI67, TNFAIP3, CCNE1, ADRA2A, ACTA2, ESR1, SLC22A8, PRKCB, CD14, MAOA, THBS1, H2AX, GSTM1, ADRB1, PER2, LDLR, RGS4, NUPR1, HSP90AA1, ADCYAP1, DUSP6, PCK1, PDK1, PRKAA1,
CX3CL1, GSTM2, CREBBP, BCL2L11, MAP2K2, CP, MAP3K5, E2F1, IER3, IL13, CTSB, IGFBP1, ACHE, TNFRSF10A, SLC2A3, GPX3, S100A8, GNAS, PRKG1, TGFB2, CTSL, GSTA2, FOSL1, PER1, IKBKB,
TJP1, ACACA, SCD, SELL, CXCR4, G6PC1, HOMER1, CD38, GAP43, RRM2, ITGB3, EIF2AK3, CALR, VASP, PECAM1, ITGB2, INSIG1, UCP1, GDF15, IGF1R, GUCY1B1, ME1, EIF4E, ABCC3, DIABLO,
GCLM, CDK4, SLC22A7, TXNRD1, EPHX2, KLF4, CXCL12, PPP3CA, TGFA, ADORA1, NREP, LBP, IGFBP5, CALM1, CCND2, CGB3, PLAU, CYP17A1, CSF1, NRP1, UGT1A1, ANGPTL4, CCN1, GFRA1, ATF4,
HPGD, TXNIP, MGST1, HMOX2, MDM2, C3, PIK3CA, FGF1, TYR, COL3A1, TOP2A, SULT1A1, ADRA1B, MGLL, IDI1, HSPD1, SERPINB2, ACE, STMN1, SLC1A1, SLC22A5, ANXA3, VDR, HSF1, HSD11B2,
SELE, ABCB4, BMP4, ITGAV, CYBA, ALDH2, ENPP2, HNF4A, IL1R1, CHUK, LIF, SLC1A2, NT5E, BIRC2, TRIB3, ASNS, SAT1, CDKN2A, HSPA8, CYP3A5, CHEK1, CITED2, DNAJB9, DNMT1, CDC42,
ID2, GPAT3, PDGFRB, STAT6, IL23A, GABRG2, PTP4A1, FCGR2B, IL5, HMGCR, GABRA4, UBC, KDR, PRKACA, DDIT4, RGS2, CD40, ELK1, ACO2, FADD, TNFAIP6, GABRB2, CTSD, AKR1C3, MAOB,
TIMP3, POR, COL6A3, ITGB1, TAGLN, FLT1, SMAD3, TNC, PTGER3, TCF7L2, FDFT1, TRH, SLC2A2, PLCG1, ABCC5, XBP1, ARRB2, SDC2, VCAN, ERBB2, SLC20A1, FOSL2, HES1, BECN1, CYP2B6,
PDGFA, TXN, ID1, GCNT2, MKNK2, SNAI2, IRS2, CYP2C8, SELP, ACTB, MYLK, ITPR1, ALOX5AP, RBL2, PKLR, EPHX1, PRDX6, NAMPT, CYP2C19, VDAC1, CEBPD, POSTN, PDCD4, PDGFB, PSAT1,
MAP2K6, TGFBR2, CDKN2C, ACADM, SLC22A1, HTR1B, GBP2, CHEK2, CXCL9, DBH, HDC, FMO1, CA2, PXN, GPAM, MYL9, CCR5, NRG1, PRLR, NDRG1, GSTA3, TK1, NOCT, ABCC6, THY1,
RARA, TFAM, NTS, MMP16, SCG2, CRP, EDN3, RASD1, RBL1, TGFB3, PLCB1, TPM1, GHRL, ANXA5, GRM1, RPS6KA1, ADIPOQ, MMP7, SPHK1, PLAUR, S100A4, MME, AKT2, GADD45B, PDK4,
NR1I3, HDAC1, HSD3B2, SLC6A4, PYGL, ADRA1A, KLF6, BTG2, GSTM3, GH1, SKP2, CYP11A1, MIF, IL2RA, APOA1, PTEN, ORM2, DKK1, ATF2, NFATC4, CXCR2, IL17A, GSTA1, CCNB2, E2F3,
PIK3R1, RXRA, SLC9A1, SLC2A5, TF, NOX4, NR1H3, HRH1, ABCB11, OMD, GRIA2, ITGA5, IRF7, GSK3A, GRN, IL6ST, SLC30A1, HADH, FDPS, GRIN2A, DCT, UCHL1, HSPE1, MAP1LC3B, GOT1,
JAK1, FGF7, HSP90B1, CDKN1C, ADAM17, CYP7A1, RAD51, PTGES, CYB5A, ARL6IP5, IL3, HMGB1, CASP4, SLC25A20, LIPE, EFNA1, HMGCS2, AQP3, FKBP5, ARNT, ID3, MXD1, MAP2K3, STIP1, CTH,
JAK2, GHR, ATP1A1, GSTA4, APOB, TERT, MAP3K1, FABP1, TLR2, LCN2, UGT2B15, NFKBIB, CSRP3, GADD45G, LOX, CCK, ADCY5, GCG, GPT, ATM, CD55, IGFBP4, TSC22D3, PLIN2, KRT8,
SRXN1, REL, IL11, CES2, NFATC3, CDC6, ALDOA, UGT1A9, LPIN1, ACKR3, HBEGF, B2M, LSS, LGALS1, SYP, TGIF1, TBX21, BRCA1, DEPP1, AGTR1, SERPINH1, HSPH1, SLC31A1, SLC27A2, BRAF,
MCM7, ACTA1, GSTT1, HTR2C, GUSB, S100B, H6PD, NOX1, IBSP, ATP5F1A, LHCGR, NRF1, NOTCH1, GPX4, MT3, GABRB1, MTR, MAP4K4, ERBB4, HTRA2, HSD17B4, SLC5A5, HSPA4, TNFRSF12A, MBP,
PITPNC1, H2BC5, RETN, ADA, GATA4, GPX2, FST, F2R, MMP14, EIF1, SESN1, ALAS1, SLC16A1, GPER1, SFTPB, GNAI1, C1QA, TPI1, NR4A2, FGF10, BMAL1, VLDLR, DDC, SOD3, SCT,
UNG, TSPO, UGT2B7, UCP3, FBXO32, CCNG1, LEPR, GCK, KEAP1, SLC7A11, EIF4G1, RELN, NR2F2, SERPINE2, TNNI3, MIR21, ASS1, IGFBP2, IL12RB2, MT2A, F2RL1, GABRB3, MUC1, DIO3, SFTPC,
BGN, NR0B2, TANK, CCL4, AR, SMAD2, NTRK2, ACACB, PRNP, GPD2, FGF9, SCARB1, EPOR, ADORA3, CD44, GSN, ELOVL6, TUBA1A, CD9, ADRB3, KLHL24, G0S2, SLC18A2, CD68, ADIPOR2,
AGTR2, SHC1, ABL1, GPNMB, HSPA2, LTBR, CCL20, CIDEC, FHL1, HSPA9, PPL, ALPP, EGR3, CIRBP, LDHB, IL1R2, GATA3, UGT1A7, NFATC1, TRAF2, NQO2, P4HA1, LDHA, RORC, ALPL,
PLCD1, CDC25C, POU5F1, SDC1, TLR3, C5, CDH2, PKM, ZFP36, PNMT, MARCKS, MMP12, GNRH1, MCM4, PMP22, RBBP8, MYO5A, NR5A1, P2RX7, LMCD1, LTF, SLC29A1, DNAJB1, CXCR1, ASL,
OPRL1, TMT1A, FCGR2A, DCN, SLC7A5, DNAJB4, ANXA2, BGLAP, ISG15, APEX1, PIK3C2A, NDUFS8, E2F5, TYMS, RAP1A, GRM5, CFD, FBN1, COL18A1, ACAT2, EIF5, HEXB, SST, ERRFI1, PVR,
RSAD2, MT1A, DLG1, TPH2, POU2F1, TUBA1C, TGM2, SLC22A6, CBR3, NEFM, LITAF, CFL1, IFIT1, SLC1A3, PSAP, TUBB2A, NR1H4, CXCL5, CCNG2, SDC4, EIF2A, GAS2, DUSP10, MVP, TRPM8,
ABHD11, SLC3A2, LIPC, GPC1, KAT2B, DLAT, NDUFB11, RND1, CGA, PPP2CA, CCL7, ADCY6, KCNJ6, SLC19A1, IGF2, CYP24A1, LAMB1, RRAS2, APLN, NEDD4L, NGFR, CD80, TSHB, RAMP2, BTG1,
NR5A2, HK2, COL6A1, KLF5, MAPK10, AK4, HMGB2, PPP1R12A, STC2, ARRDC3, PTGER4, ADAMTS1, SLPI, MIR150, CACNA1I, LGALS3, CDK6, SELENOP, ATP7A, FBLIM1, FANCD2, KITLG, PAK2, CHRNA7, CYP8B1,
TMPO, DNMT3B, CBS, HSPA1B, PF4, PHLDA2, POLE2, ATF5, RAMP1, GABRA2, GAS6, MYL2, GMFB, OAS1, PRKCI, IFRD1, ARG2, UGT1A8, GPD1, NKX2-1, BCL2A1, USP18, ROCK2, ACOX2, RRM2B,
TPD52, DHCR7, CD86, IL15, FHL2, EGLN3, ECI1, ADRA2C, KCNA5, PRKD1, LTC4S, THBD, ACO1, SOCS2, UGT2B17, GLUL, CHRNA4, RYR2, E2F2, CISH, DUT, SESN2, NFIL3, AURKA, EIF2S1,
DIO2, GGT1, LIMA1, CD274, ELOVL3, RBP1, NUSAP1, PTGIS, PLSCR1, MUC5AC, ADRA1D, VCL, P2RY2, TUBA4A, DUSP4, CES1, TTR, PHLDA1, CBR1, BUB1, RGS16, PTX3, HELLS, P2RX4, CRHR1,
IDH3A, PPP1CB, RHOB, AKR1C2, NES, CD40LG, FAAH, COQ8A, BRCA2, DPP4, MMD, GBP1, WNT5B, CNN2, CCNE2, GLS, FABP3, PROCR, TMEM97, CPS1, AOX1, FANCG, PRF1, BUB1B, PPBP,
CCAR1, DLG4, PTPRR, ROCK1, CALB1, PAWR, POLA1, E2F4, TNFRSF19, ADORA2B, CHAT, BMP2, FGFR2, ACP5, CDKN2B, UGT1A6, HDAC5, TFAP2A, FSCN1, COL7A1, PHB1, KIF20A, DHCR24, STC1, HTR3A,
SERPING1, GLRX, ADCY9, REV3L, COL15A1, DRAM1, DHFR, CTSS, CHAC1, DSC2, CIDEA, SMOX, MALAT1, TSC2, PTGER2, PPARGC1B, ANGPT1, FMO5, PRDX2, CYP27A1, UGT1A3, CSF3, PTGDS, DGAT2, GEM,
CD69, ATR, COX7A1, ARHGAP5, FCER1G, GLIPR1, HSD17B12, SCN5A, UQCRC1, CASP10, THBS2, ACOX1, RELB, DES, WEE1, EDNRA, PTPN11, SLC8A1, SLCO4C1, IAPP, CFB, PFKFB3, NME1, RGS1, CDCA7,
NPY1R, TLR6, SLC25A1, CKB, UGT1A10, CDC27, PAH, HIPK2, ZFP36L1, FADS1, HERPUD1, STS, NKAIN1, SORBS1, STAT5B, DDB2, CAV2, UBB, TOP2B, AKR1C1, LIPA, COL2A1, ORM1, NUCLEOLIN, CXCL14,
COLEC12, HPCA, KLK1, SRGN, UGDH, TAT, HSD17B2, PDIA6, ERP29, NDUFA5, HAMP, MAFF, CPT1B, HAL, ALDOC, LYN, S100A11, BCAT1, ARHGDIA, SOCS1, LIFR, RGS3, SLC23A2, KCNN2, SPON1,
KPNB1, CELF2, STAT2, PLCD4, GDE1, MMP10, MAP3K8, RRAD, COX4I1, SPTAN1, PAX8, SMOC2, ARF6, SLCO2A1, BDH1, TP53INP1, WSB1, FOXQ1, SLCO1B3, GLA, IL33R, LMNA, CENPA, CEACAM1, TRPC3,
COL4A1, SLC40A1, CASR, BAMBI, COX6A1, CENPU, CDC20, UPP1, CYP3A7, TGFBR1, INHBE, CLDN1, TMSB4X, HTR2B, TDO2, ZFP36L2, ATP8B1, MX2, OXTR, GABBR2, FOXA1, CAMK4, IVNS1ABP, PHGDH, DAPK1,
HP, GSTO1, IDH1, KLF10, DNMT3A, ACAT1, LAMC2, MYH6, FKBP1B, N4BP2L1, RARRES2, TRPV2, TLR1, AURKB, ECH1, ALPI, CD24, CHKA, CDH11, IFITM1, IFIT2, TIA1, AQP4, YWHAZ, SLC1A5,
FGFR1, SCNN1A, CACNA1D, AKAP12, TOMM70, FABP6, NAIP, NR3C2, TAP1, MTHFD2, ACSL3, NEMP1, PLAA, MCM5, RRAS, NPPC, DTYMK, TNFRSF21, GRB10, PRDX1, ELF3, CXCL11, OAT, NFKBIZ, SPTBN1,
WT1, LCAT, ALAD, FABP5, ASIC3, CAMK2D, NR2F1, TOB1, AKR1D1, ACSL5, SYN1, ARRB1, SNX10, TCF3, SLC22A9, BCR, UBE2B, NISCH, SRD5A1, AGER, PIR, KIF23, PCSK9, TRADD, PAICS,
SLC11A2, SLC38A2, CTSK, BMP7, PON2, UCN, VGF, ADCY7, LRRFIP1, SCPEP1, NABP1, STX3, MSR1, SMAD1, RGN, TFDP1, CCNF, SHH, WIPI1, AKAP9, ESR2, SIN3A, KLF9, ACLY, THRSP,
HDAC3, HDAC4, ATP5PO, TRAF4, CDKN2D, CCPG1, IMPA2, TCF4, IFI35, GABPA, PKP4, MLLT3, NCOA3, HTR7, HNF1A, NEFL, PLK2, EREG, HSPB8, CPT2, EPAS1, RIPK2, RASA1, BIN1, IFIH1,
GYS2, FDX1, ST13, CD4, SYK, HNRNPDL, PLTP, CPE, ABCD3, OSMR, TMCC3, NDUFB7, AKR1B10, UGCG, RASA3, WIF1, TCF7, MAPKAPK2, BACE1, S100P, FANCI, PPIB, COL6A2, TGFB1I1, ZEB2,
ABCC8, ST3GAL1, SMAD7, BHLHE40, SCD5, MAP2K4, PLK3, TFPI2, EMP1, AQP2, CD83, ZMYND8, PRKAR2B, CALU, LY96, PDHB, FSHR, ACADS, SCARB2, HSPB2, MFAP5, STK24, TNFRSF1B, NFAT5, SLC22A4,
PTMA, FYN, HSPA6, PDX1, PLA1A, ELAVL1, MT-CO2, ACSL6, APLP2, POLR1B, COX8BP, FRMD4B, BCL3, RFC3, TFPI, PTGR1, TIGD2, DNAJB14, SETDB2, ATF6, ANGPTL6, UBE2C, MCM2, NID1, INHA,
ANKRD37, PIK3R3, DNAJA2, TTC3, KCNJ2, COL4A2, MBL2, DAP, AMPD3, OSGIN1, ENO1, AKR1B1, TFF1, CDC42EP3, MIR34A, PLA2G1B, ABCG1, CDC25A, EP300, DPYD, MCM6, RPL6, CEBPG, MET, ECHS1,
GLDC, PC, FSTL1, MAP3K6, GSS, BHMT, EZR, PTK2B, KLK2, ADAM10, PGR, MAP3K12, AMD1, NDUFA3, FBXO9, KCNJ3, IKBKG, ABCG8, TUBB6, EEF2, RCAN1, NR1D1, TP53I3, SHMT1, SLC25A10,
PALLD, PDPK1, PDE4D, USP12, MRPS27, YWHAE, PPIA, DBP, TSC22D1, PTTG1, ITGA2B, PLA2G5, SLC25A30, RGS10, CALCRL, CD34, PSD3, UCK2, BMI1, ANP32A, PFKL, PRKACB, PTPRD, P4HB, FGFR3,
GJB1, TRIM13, GNG4, FTH1, HDAC2, PDLIM7, IRF9, AQP1, CDO1, BLVRB, PDE5A, GABRD, TRAF3, HINT1, MYOF, PDIA3, MT-CO1, CTSV, WNT4, TPD52L1, SLC4A4, BCL2L2, SLC27A1, SAA3P, HNRNPD,
ALPK2, RNF213, XAF1, ARHGEF3, ITPR2, ZEB1, RORA, CYP4B1, CKM, ATP1B1, DYNLL1, PAFAH1B1, KIF15, GNAQ, ASPH, HRH2, SULT2A1, CHRNB2, CYP2A6, MGST3, CAPN1, ABLIM1, SOS1, BUB3, SLC12A4,
AGPAT3, COXFA4, CRLS1, IFT25, MERTK, HLF, OGT, GAD2, ESRRA, ATG5, STAT5A, RAD51AP1, ASPM, MAP1B, CD28, ACADSB, SSR3, LGALS3BP, PLK4, CD151, CA3, ACOT7, FOXM1, KLF2, RBP4,
SFPQ, PLCB3, NDUFB6, PPP2R5A, JADE1, PLK1, FOXP1, MT1G, LAMP2, RBBP4, MYCN, SNAI1, LTA, FKBP4, SERPINI1, COX6A2, KCNJ11, TNFSF4, RABGAP1L, PKP2, ETFDH, TASOR, MIR26B, CD74, SLC12A2,
MSH6, GABBR1, SERPINA3, AOC1, CCR7, SPAG5, NINJ1, IRAK1, CYP11B2, SRM, ADNP, DNAJC5, SMYD3, PRKD3, CSF2RB, PDCD5, LAMP1, TRIB2, ATP2A1, DPYSL3, PSIP1, NPR1, ARHGEF7, SRSF3, NKX3-1,
BLNK, RCAN2, VWF, NFKB2, NEDD9, PRKDC, HMMR, SOX4, FADS2, PSMB8, SFRP2, TBXA2R, CLIC4, NUF2, COL5A2, TRAF1, ACTG2, PRKN, NEFH, TUBB, PYCARD, PSEN1, TUBB3, SLC38A3, PTGES2,
PLSCR4, NAA15, GABRA6, DOCK4, TNFSF14, COBL, TIFA, SOCS5, ADAM9, GAB1, RECK, DFFB, TTN, IDO1, IL17RB, IQGAP2, TINAG, PAM, MCAM, CYP27B1, MX1, TRPC6, MAL, CCR2, ANXA4,
HBB, ARG1, PSMB9, ELN, SAA1, LIN7A, PRIM2, CBX5, ATAD2, SKAP2, IREB2, HCAR2, PERP, DDR1, STK17B, BCL6, LMNB1, IGSF1, MR1, PIK3R2, MED13L, RNF19B, BORA, OGG1, RUNX2,
EBP, OGDH, ACADVL, TMSB10, ACADL, CENPF, RAD50, GRIN2C, ALOX15, MGP, GLOD4, MRPL50, MVK, SDS, GARS1, IFI44, AK3, EIF3A, RHOU, BMP1, ETFA, EIF4G2, SFXN1, UQCRC2, GZMA,
XRCC1, HSD17B7, COL5A1, IL33, SLC39A14, IL7R, SLC25A4, TMEM163, ITGB7, RGS17, EPS15, RAB23, FBXW7, CD200, ADAMTS4, STK17A, DNAJC9, PIK3CB, SPRY1, ITGA3, FGA, GNA13, DHRS2, VEGFC, EPS8,
SULT1A3, MEF2A, KDELR3, PTPRK, HSPB6, DUSP8, TNNC1, KRAS, MFGE8, NOL3, ID4, FMO3, CASP5, FBXO34, UGT3A1, ACAA2, MGMT, GJB2, MPHOSPH9, TCEA1, IGKC, QARS, ELF2, PI4KB, ATP5F1C,
SH3GLB1, MAPK4, MRAP, VASN, FZD7, EIF3B, IFI27, GK, MAP3K7, CMBL, NNT, CCL8, NDUFS1, CDK7, GZMB, MASP1, DLGAP5, ACTC1, BMP6, SLC1A4, KRT18, ATP7B, HSP90AB1, TXN2, ECE1,
TPM4, GLUD1, PARK7, GSTK1, PNPLA2, LTB, HLA-B, HPN, OTC, CSNK2A2, H2BC21, RPS6KA5, ETFB, LAPTM5, ARHGDIB, GM2A, ASIC1, PTPN12, LHX2, CHCHD10, UBE3A, SMTN, IRX3, ELK3, CD163,
PAPOLA, MIR155, BCOR, IFI16, ABCA6, MIR20B, EFNA4, FCER2, TEX261, CYP4F3, MYH4, PSMB5, LRP1, SREBF2, GUCY1A1, PDHA1, HNMT, RFC5, SERINC3, AGR2, ETV5, DBN1, IFNA1, SIGMAR1, AFG2A,
MECOM, HSD3B1, CAPN15, MIR23A, ENO3, CSF1R, PFKP, PHLDA3, MCM10, OPA1, MFN1, NDUFB2, NFE2L3, CNTN1, SH3BP5, SEC62, CDV3, EEF1A1, MCM3, AZIN1, CHI3L1, EMP3, GRB14, KCNJ8, RBPMS,
ACSL1, SLCO2B1, MDH1, BIK, KLK3, MFNG, MPP1, LILRB3, OAS3, S1PR5, PGD, PRR16, ARPP19, RPA3, G2E3, PLPP2, TIMM17A, NDUFS4, MYO5B, ENDOG, PRODH, BOK, RAD51C, LXN, RAC2,
BSG, PPM1D, CDCA3, PPP1R3C, IFIT3, LEF1, ATP2B1, DECR1, BAG3, MYD88, OLR1, ETS2, ENTPD5, LAMC1, HRH3, FAH, HPSE, ASAP1, ARHGEF2, GNAI3, TRIM63, ARL4C, PPP1R1A, RAI14, ASTN2,
CD27, RICTOR, DNAJC15, NDUFB5, CHDH, SERTAD4, SOCS6, ENO2, HSD17B1, ATP5F1B, RET, FEN1, SDHA
